# primary ciliary dyskinesia 15

Organism: Homo sapiens
Source: GenCC gene-disease validity submissions

Genes (1):
- CCDC40 (coiled-coil domain 40 molecular ruler complex subunit): definitive (autosomal recessive, Ambry Genetics); definitive (autosomal recessive, ClinGen) PMID:10997877 PMID:21131974; strong (autosomal recessive, Labcorp Genetics (formerly Invitae)) PMID:21131974 PMID:22693285; strong (autosomal recessive, Laboratory for Molecular Medicine); 1 more

Identifier: MONDO:0013435
